Compound: LY233053
Species: Homo sapiens
Database: Probes & Drugs

Targets (7):
- GRIN1 (glutamate ionotropic receptor NMDA type subunit 1): biochemical pActivity 6.18
- GRIN2A (glutamate ionotropic receptor NMDA type subunit 2A): biochemical pActivity 6.18
- GRIN2B (glutamate ionotropic receptor NMDA type subunit 2B): biochemical pActivity 6.18
- GRIN2C (glutamate ionotropic receptor NMDA type subunit 2C): biochemical pActivity 6.18
- GRIN2D (glutamate ionotropic receptor NMDA type subunit 2D): biochemical pActivity 6.18
- GRIN3A (glutamate ionotropic receptor NMDA type subunit 3A): biochemical pActivity 6.18
- GRIN3B (glutamate ionotropic receptor NMDA type subunit 3B): biochemical pActivity 6.18
